PRDM11 (Homo sapiens): relations recorded in curated interaction databases

PRDM11 interacts with ACBD5 (BioGRID) [PMID 33961781]; ACP1 (IntAct/BioGRID) [PMID 24981860]; CHCHD2P9 (IntAct) [PMID 24981860]; DDX39A (BioGRID) [PMID 32393512]; ERCC3 (IntAct/BioGRID) [PMID 24981860]; FHL2 (IntAct/BioGRID) [PMID 32296183]; GTF2F1 (IntAct/BioGRID) [PMID 24981860]; GTF2H1 (IntAct/BioGRID) [PMID 24981860]; GTF2H2 (BioGRID) [PMID 24981860]; GTF2H2C (IntAct/BioGRID) [PMID 24981860]; GTF2H2C_2 (IntAct/BioGRID) [PMID 24981860]; GTF2H3 (IntAct/BioGRID) [PMID 24981860]; GTF2H4 (IntAct/BioGRID) [PMID 24981860]; H4C1 (BioGRID) [PMID 30804502]; H4C11 (BioGRID) [PMID 30804502]; H4C12 (BioGRID) [PMID 30804502]; H4C13 (BioGRID) [PMID 30804502]; H4C14 (BioGRID) [PMID 30804502]; H4C15 (BioGRID) [PMID 30804502]; H4C16 (BioGRID) [PMID 30804502]; H4C2 (BioGRID) [PMID 30804502]; H4C3 (BioGRID) [PMID 30804502]; H4C4 (BioGRID) [PMID 30804502]; H4C5 (BioGRID) [PMID 30804502]; H4C6 (BioGRID) [PMID 30804502].
PRDM11 interacts with H4C8 (BioGRID) [PMID 30804502]; H4C9 (BioGRID) [PMID 30804502]; KXD1 (BioGRID) [PMID 33961781]; LONRF3 (BioGRID) [PMID 33961781]; NEK9 (BioGRID) [PMID 33961781]; OBSL1 (BioGRID) [PMID 31343991]; PRMT2 (IntAct/BioGRID) [PMID 24981860]; RPS27 (IntAct/BioGRID) [PMID 24981860]; SMPX (BioGRID) [PMID 24981860]; TP53 (BioGRID) [PMID 32807901]; VIRMA (BioGRID) [PMID 29507755].